# tonsil squamous cell carcinoma

Organism: Mus musculus
Source: Alliance of Genome Resources disease annotations
Evidence codes: IEA electronic annotation

A tonsil cancer that has material basis in squamous cells.

Associated genes (1):
- Fgfr3 (fibroblast growth factor receptor 3): marker via orthology, IEA based on FGFR3 (Hsa)

Identifier: DOID:0050920
Synonyms: tonsillar squamous cell carcinoma
Parent terms: is a pharynx squamous cell carcinoma; is a tonsil cancer
